Phenotype: protein/peptide modification: increased
Species: Candida albicans SC5314
Database: Candida Genome Database phenotype annotations
Description: The covalent modification of a specified protein.

Genes whose perturbation gives this phenotype (13):
- GST1 (Gst1p): overexpression, homozygous diploid, classical genetics, null mutant shows increased phosphorylation of Rad53p PMID:39402632
- HAP2 (Hap2p): null, homozygous diploid, classical genetics, more phosphorylated in mutant than wt PMID:40819981
- HAP31 (Hap31p): null, homozygous diploid, classical genetics, more phosphorylated in mutant than wt PMID:40819981
- HAP5 (Hap5p): null, homozygous diploid, classical genetics, more phosphorylated in mutant than wt PMID:40819981
- HOG1 (mitogen-activated protein kinase): null, homozygous diploid, classical genetics, Cek1p basal level of phosphorylation is increased PMID:16467475
- HST3 (NAD-dependent histone deacetylase): repressible, heterozygous diploid, classical genetics PMID:20601951
- MP65 (putative family 17 glucosidase): null, homozygous diploid, classical genetics, phosphorylated Mkc1p indicates activation of the cell wall integrity pathway in the mutant PMID:21575184; null, homozygous diploid, classical genetics, phosphorylated Cek1p indicates activation of the cell wall integrity pathway in the mutant PMID:21575184
- NDT80 (transcription factor): null, homozygous diploid, classical genetics, under high copper conditions PMID:42042388
- NUM11: null, homozygous diploid, classical genetics PMID:40531863
- PPH3 (phosphoprotein phosphatase PP4 catalytic subunit): null, homozygous diploid, classical genetics, mutant displays Rad53 hyperphosphorylation PMID:22606354; null, homozygous diploid, classical genetics, S351, S461 and S447 of Rad53 are dephosphorylated during the recovery from MMS-induced DNA damage PMID:28183985
- PSY2 (Psy2p): null, homozygous diploid, classical genetics, mutant displays Rad53 hyperphosphorylation PMID:22606354
- RAP1 (DNA-binding transcription factor): null, homozygous diploid, classical genetics, increased phosphorylation shown by immunoblotting PMID:39575984
- VPS4 (AAA family ATPase): null, homozygous diploid, classical genetics, mutant constitutively processes Rim101 PMID:22427429
